Organism: Arabidopsis thaliana
Source: Gene Ontology annotations
Aspect: molecular function
Evidence codes: EXP inferred from experiment; IDA direct assay; IEA electronic annotation; IMP mutant phenotype; ISS sequence or structural similarity

Genes annotated directly (3):
- CSLA07 (cellulose synthase like): enables, EXP PMID:15647349; IEA
- CSLA02 (cellulose synthase-like A02): enables, EXP PMID:15647349; IDA PMID:24569843; IMP PMID:24569843; IEA
- ATCSLA09 (Nucleotide-diphospho-sugar transferases superfamily protein): enables, EXP PMID:15647349; EXP PMID:17307900; IEA

Genes annotated directly: enables, IEA; ISS (6):
ATCSLA15, CSLA11, CSLA03, CSLA14, CSLA01, CSLA10

GO term: glucomannan 4-beta-mannosyltransferase activity
Catalysis of the reaction: glucomannan(n) + GDP-mannose = glucomannan(n+1) + GDP.
Identifier: GO:0047259
Synonyms: GDP-mannose:glucomannan 1,4-beta-D-mannosyltransferase activity; glucomannan 4-b-mannosyltransferase activity; glucomannan-synthase activity
Parent terms: is a beta-1,4-mannosyltransferase activity
